Gene list: GOBP_POSITIVE_REGULATION_OF_BEHAVIOR
Species: Homo sapiens
Database: MSigDB 2026.2.Hs, GO biological process
Description: positive regulation of behavior
Exact source: GO:0048520

Members (30):
- MC1R (melanocortin 1 receptor)
- NLGN1 (neuroligin 1)
- STRA6 (signaling receptor and transporter of retinol STRA6)
- PTGER1 (prostaglandin E receptor 1)
- CFAP20 (cilia and flagella associated protein 20)
- GHRHR (growth hormone releasing hormone receptor)
- GRPR (gastrin releasing peptide receptor)
- VPS35 (VPS35 retromer complex component)
- NR4A3 (nuclear receptor subfamily 4 group A member 3)
- NPY (neuropeptide Y)
- PENK (proenkephalin)
- SGIP1 (SH3GL interacting endocytic adaptor 1)
- INSL5 (insulin like 5)
- GRP (gastrin releasing peptide)
- OPRK1 (opioid receptor kappa 1)
- GHSR (growth hormone secretagogue receptor)
- GHRL (ghrelin and obestatin prepropeptide)
- ADORA2A (adenosine A2a receptor)
- MEF2C (myocyte enhancer factor 2C)
- DRD2 (dopamine receptor D2)
- GHRH (growth hormone releasing hormone)
- CRH (corticotropin releasing hormone)
- OPN3 (opsin 3)
- NPY1R (neuropeptide Y receptor Y1)
- GRIA1 (glutamate ionotropic receptor AMPA type subunit 1)
- NPS (neuropeptide S)
- AGRP (agouti related neuropeptide)
- NPAS2 (neuronal PAS domain protein 2)
- MTNR1B (melatonin receptor 1B)
- UCN (urocortin)
